Organism: Bos taurus
Source: Gene Ontology annotations
Aspect: biological process
Evidence codes: IEA electronic annotation

Genes annotated directly (1):
- RET (ret proto-oncogene): involved in, IEA

GO term: Peyer's patch morphogenesis
The process in which a Peyer's patch is generated and organized. Peyer's patches are typically found as nodules associated with gut epithelium with distinct internal structures including B- and T-zones for the activation of lymphocytes.
Identifier: GO:0061146
Parent terms: is a tissue morphogenesis; part of Peyer's patch development
